# Infectious Otitis Media

Organism: Homo sapiens
Source: Harmonizome dataset DisGeNET Gene-Disease Associations
Set type: disease
Association: gene-disease associations curated from genetic association studies
Measurement: genetic association by data aggregation from genome-wide association and other genetic association studies

Genes (139):
- ABO (ABO, alpha 1-3-N-acetylgalactosaminyltransferase and alpha 1-3-galactosyltransferase)
- AKT1 (AKT serine/threonine kinase 1)
- AQP1 (aquaporin 1 (Colton blood group))
- AQP8 (aquaporin 8)
- ATN1 (atrophin 1)
- BPI (bactericidal permeability increasing protein)
- BPIFA1 (BPI fold containing family A member 1)
- C7 (complement C7)
- CAPN14 (calpain 14)
- CASP1 (caspase 1)
- CASP3 (caspase 3)
- CASP9 (caspase 9)
- CCL2 (C-C motif chemokine ligand 2)
- CCL3 (C-C motif chemokine ligand 3)
- CCL5 (C-C motif chemokine ligand 5)
- CCR2 (C-C motif chemokine receptor 2)
- CD14 (CD14 molecule)
- CD44 (CD44 molecule (IN blood group))
- CD46 (CD46 molecule)
- CEACAM5 (CEA cell adhesion molecule 5)
- CEACAM6 (CEA cell adhesion molecule 6)
- CFAP97 (cilia and flagella associated protein 97)
- CIITA (class II major histocompatibility complex transactivator)
- CNR1 (cannabinoid receptor 1)
- COL2A1 (collagen type II alpha 1 chain)
- CRP (C-reactive protein)
- CRYGC (crystallin gamma C)
- CTNNB1 (catenin beta 1)
- CX3CR1 (C-X3-C motif chemokine receptor 1)
- CXCL8 (C-X-C motif chemokine ligand 8)
- CXCR4 (C-X-C motif chemokine receptor 4)
- DEFB4A (defensin beta 4A)
- DEFB4B (defensin beta 4B)
- DHRS2 (dehydrogenase/reductase 2)
- DLL1 (delta like canonical Notch ligand 1)
- DNAI2 (dynein axonemal intermediate chain 2)
- DOCK3 (dedicator of cytokinesis 3)
- DUSP1 (dual specificity phosphatase 1)
- ELANE (elastase, neutrophil expressed)
- FBXO11 (F-box protein 11)
- FDPS (farnesyl diphosphate synthase)
- FES (FES proto-oncogene, tyrosine kinase)
- FJX1 (four-jointed box kinase 1)
- FLVCR1 (FLVCR choline and heme transporter 1)
- FUT2 (fucosyltransferase 2 (H blood group))
- GALNS (galactosamine (N-acetyl)-6-sulfatase)
- GALNT14 (polypeptide N-acetylgalactosaminyltransferase 14)
- GAST (gastrin)
- GRN (granulin precursor)
- HEY1 (hes related family bHLH transcription factor with YRPW motif 1)
- HSPB3 (heat shock protein family B (small) member 3)
- IFNG (interferon gamma)
- IL10 (interleukin 10)
- IL17A (interleukin 17A)
- IL1B (interleukin 1 beta)
- IL2 (interleukin 2)
- IL5 (interleukin 5)
- IL6 (interleukin 6)
- ITFG1 (integrin alpha FG-GAP repeat containing 1)
- ITGA5 (integrin subunit alpha 5)
- ITGAL (integrin subunit alpha L)
- ITGAM (integrin subunit alpha M)
- ITGB2 (integrin subunit beta 2)
- JAG1 (jagged canonical Notch ligand 1)
- JAK3 (Janus kinase 3)
- KAT5 (lysine acetyltransferase 5)
- KLF4 (KLF transcription factor 4)
- KRT5 (keratin 5)
- LIMK1 (LIM domain kinase 1)
- MBL2 (mannose binding lectin 2)
- MCPH1 (microcephalin 1)
- MED1 (mediator complex subunit 1)
- MEFV (MEFV innate immunity regulator, pyrin)
- METTL8 (methyltransferase 8, tRNA N3-cytidine)
- MIF (macrophage migration inhibitory factor)
- MLH1 (mutL homolog 1)
- MMP2 (matrix metallopeptidase 2)
- MMP8 (matrix metallopeptidase 8)
- MMP9 (matrix metallopeptidase 9)
- MPO (myeloperoxidase)
- MT-CO2 (mitochondrially encoded cytochrome c oxidase II)
- MUC5AC (mucin 5AC, oligomeric mucus/gel-forming)
- MUC5B (mucin 5B, oligomeric mucus/gel-forming)
- NISCH (nischarin)
- NOTCH3 (notch receptor 3)
- NRARP (NOTCH regulated ankyrin repeat protein)
- NT5E (5'-nucleotidase ecto)
- OPHN1 (oligophrenin 1)
- PACC1 (proton activated chloride channel 1)
- PAGR1 (PAXIP1 associated glutamate rich protein 1)
- PAK1 (p21 (RAC1) activated kinase 1)
- PAX9 (paired box 9)
- PEBP1 (phosphatidylethanolamine binding protein 1)
- PIK3CA (phosphatidylinositol-4,5-bisphosphate 3-kinase catalytic subunit alpha)
- PIK3CB (phosphatidylinositol-4,5-bisphosphate 3-kinase catalytic subunit beta)
- PIK3CD (phosphatidylinositol-4,5-bisphosphate 3-kinase catalytic subunit delta)
- PIK3CG (phosphatidylinositol-4,5-bisphosphate 3-kinase catalytic subunit gamma)
- PIP (prolactin induced protein)
- PKD1 (polycystin 1, transient receptor potential channel interacting)
- POLD4 (DNA polymerase delta 4, accessory subunit)
- POLE4 (DNA polymerase epsilon 4, accessory subunit)
- PORCN (porcupine O-acyltransferase)
- PPBP (pro-platelet basic protein)
- PPP2R2D (protein phosphatase 2 regulatory subunit Bdelta)
- PTEN (phosphatase and tensin homolog)
- PTGS2 (prostaglandin-endoperoxide synthase 2)
- PYCARD (PYD and CARD domain containing)
- RAC1 (Rac family small GTPase 1)
- RFX5 (regulatory factor X5)
- RFXANK (regulatory factor X associated ankyrin containing protein)
- RFXAP (regulatory factor X associated protein)
- RPL38 (ribosomal protein L38)
- S100A1 (S100 calcium binding protein A1)
- S100A12 (S100 calcium binding protein A12)
- S100A8 (S100 calcium binding protein A8)
- S100A9 (S100 calcium binding protein A9)
- S100B (S100 calcium binding protein B)
- SERPINE1 (serpin family E member 1)
- SFTPA1 (surfactant protein A1)
- SFTPA2 (surfactant protein A2)
- SH3PXD2B (SH3 and PX domains 2B)
- SLC11A1 (solute carrier family 11 member 1)
- SLC25A21 (solute carrier family 25 member 21)
- SMC2 (structural maintenance of chromosomes 2)
- STS (steroid sulfatase)
- TGFB1 (transforming growth factor beta 1)
- TGIF1 (TGFB induced factor homeobox 1)
- THBS1 (thrombospondin 1)
- TIPRL (TOR signaling pathway regulator)
- TLR2 (toll like receptor 2)
- TLR4 (toll like receptor 4)
- TLR5 (toll like receptor 5)
- TLR7 (toll like receptor 7)
- TLR9 (toll like receptor 9)
- TNF (tumor necrosis factor)
- TRAP
- VEGFA (vascular endothelial growth factor A)
- VPS51 (VPS51 subunit of GARP complex)
- WIPF1 (WAS/WASL interacting protein family member 1)

Link: https://www.disgenet.org/browser/0/1/0/C2827407
